# Adipocyte Differentiation

Organism: Homo sapiens
Source: miEAA, TAM Function precursor

microRNAs (41):
hsa-let-7a-1, hsa-let-7a-2, hsa-let-7a-3, hsa-let-7b, hsa-let-7d, hsa-let-7e, hsa-let-7f-1, hsa-let-7f-2, hsa-let-7g, hsa-let-7i, hsa-mir-103a-1, hsa-mir-103a-2, hsa-mir-103b-1, hsa-mir-103b-2, hsa-mir-130a, hsa-mir-137, hsa-mir-143, hsa-mir-17, hsa-mir-192, hsa-mir-19a, hsa-mir-204, hsa-mir-20a, hsa-mir-211, hsa-mir-221, hsa-mir-222,
hsa-mir-23a, hsa-mir-26b, hsa-mir-27a, hsa-mir-27b, hsa-mir-320a, hsa-mir-33b, hsa-mir-375, hsa-mir-378a, hsa-mir-378b, hsa-mir-378c, hsa-mir-378e, hsa-mir-378f, hsa-mir-378g, hsa-mir-448, hsa-mir-92a-1, hsa-mir-92a-2
